ABHD15
Homo sapiens, miEAA, miRTarBase mature

microRNAs (105):
hsa-miR-1-5p hsa-miR-106a-5p hsa-miR-106b-5p hsa-miR-1193 hsa-miR-1224-3p hsa-miR-122b-5p hsa-miR-1234-3p hsa-miR-1248 hsa-miR-125a-3p hsa-miR-125b-2-3p hsa-miR-1303 hsa-miR-150-5p hsa-miR-1537-5p hsa-miR-15b-3p hsa-miR-17-5p hsa-miR-1827 hsa-miR-186-3p hsa-miR-1976 hsa-miR-204-5p hsa-miR-20a-5p hsa-miR-20b-5p hsa-miR-211-5p hsa-miR-2113 hsa-miR-215-3p hsa-miR-2392
hsa-miR-302a-3p hsa-miR-302b-3p hsa-miR-302c-3p hsa-miR-302d-3p hsa-miR-302e hsa-miR-335-3p hsa-miR-3622a-3p hsa-miR-3622b-3p hsa-miR-3650 hsa-miR-372-3p hsa-miR-373-3p hsa-miR-378a-5p hsa-miR-3929 hsa-miR-411-5p hsa-miR-4438 hsa-miR-4473 hsa-miR-4478 hsa-miR-4635 hsa-miR-4649-3p hsa-miR-4663 hsa-miR-4671-3p hsa-miR-4715-3p hsa-miR-4718 hsa-miR-4735-5p hsa-miR-4742-3p
hsa-miR-4755-5p hsa-miR-4775 hsa-miR-4794 hsa-miR-483-5p hsa-miR-485-3p hsa-miR-485-5p hsa-miR-4999-5p hsa-miR-5006-3p hsa-miR-5010-3p hsa-miR-5088-3p hsa-miR-512-3p hsa-miR-5186 hsa-miR-519d-3p hsa-miR-520a-3p hsa-miR-520b-3p hsa-miR-520c-3p hsa-miR-520d-3p hsa-miR-520e-3p hsa-miR-520f-3p hsa-miR-520g-3p hsa-miR-520h hsa-miR-526b-3p hsa-miR-526b-5p hsa-miR-539-3p hsa-miR-590-3p
hsa-miR-623 hsa-miR-640 hsa-miR-6504-3p hsa-miR-6505-5p hsa-miR-664a-5p hsa-miR-665 hsa-miR-6746-5p hsa-miR-6765-3p hsa-miR-6771-5p hsa-miR-6778-3p hsa-miR-6790-3p hsa-miR-6807-5p hsa-miR-6808-5p hsa-miR-6818-5p hsa-miR-6821-3p hsa-miR-6832-5p hsa-miR-6843-3p hsa-miR-6848-3p hsa-miR-6867-5p hsa-miR-6884-5p hsa-miR-6893-5p hsa-miR-7107-5p hsa-miR-7151-3p hsa-miR-7160-5p hsa-miR-8070
hsa-miR-8077 hsa-miR-873-5p hsa-miR-92a-3p hsa-miR-93-5p hsa-miR-940
